# flunitrazepam

Organism: Homo sapiens
Source: DrugCentral

Targets (8):
- GABRA1 (gamma-aminobutyric acid type A receptor subunit alpha1): allosteric modulator; mechanism of action; pKi 8.28; ion channel
- GABRA2 (gamma-aminobutyric acid type A receptor subunit alpha2): allosteric modulator; mechanism of action; pKi 8.28; ion channel
- GABRA3 (gamma-aminobutyric acid type A receptor subunit alpha3): allosteric modulator; mechanism of action; pKi 7.8; ion channel
- GABRA5 (gamma-aminobutyric acid type A receptor subunit alpha5): allosteric modulator; mechanism of action; pKi 8.26; ion channel
- GABRB2 (gamma-aminobutyric acid type A receptor subunit beta2): pKi 8.699; ion channel
- GABRB3 (gamma-aminobutyric acid type A receptor subunit beta3): pKi 8.699; ion channel
- GABRG2 (gamma-aminobutyric acid type A receptor subunit gamma2): pKi 8.699; ion channel
- GABRG3 (gamma-aminobutyric acid type A receptor subunit gamma3): pKi 7.457; ion channel
